Organism: Homo sapiens
Source: Enrichr library Rummagene signatures
Set type: gene sets mined from supplementary tables of open-access papers
Resource: https://rummagene.com/

Labelled down (80):
ELAPOR1 HSD17B8 HSPB3 HSPBP1 IFT27 IFT52 IGFBPL1 IMMP1L IMMP2L IMMT IMP3 IMP4 INA INHA INSM2 INTU IPCEF1 ISCU ITIH4 ITPA JADE1 JAKMIP1 KALRN KCNB2 KCNIP4
KCNJ4 KCNN2 KCNQ3 KCTD13 KHDRBS1 KIAA0319 KIAA1217 KIF17 KIF21A KIF24 KIN KLHDC9 KLHL26 KLHL35 KLK7 KRT17 KRT222 KRT5 KTI12 LANCL1 LAPTM4B LARGE1 LBH LCMT1 LDOC1
LETMD1 LGALS8 LIN7B LIPC LMO4 LONRF2 LRFN5 LRP11 LRRC20 LRTOMT LXN LYRM1 LYRM9 LZTS1 M6PR MAD2L1 MAEL MAGEE1 MAGI3 MAK16 MANBAL MANSC1 MAP10 MAP7D2 MAPK6
MARCKSL1 MBOAT2 PLPPR1 RELCH TOMT

Gene set: PMC6208860-12035 2018 1036 MOESM1 ESM.docx-1-DOWN-regulated AD-genes 4
Study: PMC6208860
